GO term: saccharopine dehydrogenase (NADP+, L-lysine-forming) activity
Species: Mus musculus
Database: Gene Ontology annotations
Description: Catalysis of the reaction: L-saccharopine + H2O + NADP+ = 2-oxoglutarate + L-lysine + H+ + NADPH.
Identifier: GO:0047130
Parent terms: is a saccharopine dehydrogenase activity
Aspect: molecular function
Evidence codes: IDA direct assay; IEA electronic annotation; IMP mutant phenotype; ISO sequence orthology

Genes annotated directly (1):
- Aass (aminoadipate-semialdehyde synthase): enables, IDA PMID:10567240; IMP (part of L-lysine catabolic process; occurs in mitochondrial matrix) PMID:18936211; IEA; ISO
